Organism: Homo sapiens
Source: Harmonizome dataset GO Biological Process Annotations 2025
Set type: biological process
Association: gene-biological process associations from curated gene annotations
Measurement: association by literature curation

Genes (26):
SLC66A2 CDC50B RFT1 ATP11B ATP11A ATP8B2 ATP11C ABCB4 ABCC1 ATP10A ATP8B1 VDAC2 TRIAP1 ABCB1 ATP8A2 ATP9A ATP9B ATP8B4 ATP10D ABCA4 ABCA1 ATP10B CDC50A ABCA7 ATP8B3
ATP8A1

Gene set: lipid translocation
The translocation, or flipping, of lipid molecules from one monolayer of a membrane bilayer to the opposite monolayer. (Gene Ontology, GO_0034204)
Link: http://amigo.geneontology.org/amigo/term/GO:0034204
